CP-122721
Homo sapiens, Probes & Drugs

Targets (11):
- CYP2D6 (cytochrome P450 family 2 subfamily D member 6 (gene/pseudogene)): biochemical pActivity 7.7
- HRH1 (histamine receptor H1): biochemical pActivity 6.68
- HTR1A (5-hydroxytryptamine receptor 1A): biochemical pActivity 5.12
- HTR2A (5-hydroxytryptamine receptor 2A): biochemical pActivity 5.64
- HTR2B (5-hydroxytryptamine receptor 2B): biochemical pActivity 6.6
- HTR2C (5-hydroxytryptamine receptor 2C): biochemical pActivity 5.93
- KCNH2 (potassium voltage-gated channel subfamily H member 2): cellular pActivity 5.75
- SIGMAR1 (sigma receptor chaperone 1): biochemical pActivity 5.93
- SLC6A3 (solute carrier family 6 member 3): biochemical pActivity 5.61
- TACR1 (tachykinin receptor 1): antagonist; cellular pActivity 9.78
- TMEM97 (transmembrane protein 97): biochemical pActivity 6.7
